Organism: Schizosaccharomyces pombe
Source: PomBase single-locus phenotype annotations

Genes whose perturbation gives this phenotype (2):
- gln1 (glutamate-ammonia ligase Gln1): gog1-1 (unknown, Not assayed or wild type, Enzyme assay data) PMID:7773104
- glt1: glt1delta (deletion, Enzyme assay data) PMID:28982178

Phenotype: abolished glutamate synthase (NADH) activity
A molecular function phenotype in which glutamate synthase activity using NADH as a cofactor is absent.
Identifier: FYPO:0005471
Synonyms: abolished glutamate (reduced nicotinamide adenine dinucleotide) synthase; abolished L-glutamate synthase (NADH) activity; abolished NADH-dependent glutamate synthase activity; glutamate synthase (NADH) activity abolished
Parent terms: is a abolished catalytic activity; is a abnormal glutamate synthase (NADH) activity
